Multiple endocrine neoplasia type 2A
Homo sapiens, Enrichr library Rare Diseases GeneRIF Gene Lists

Set type: genes associated with a disease
Resource: https://www.ncbi.nlm.nih.gov/gene/about-generif

Genes (34):
- CBL (Cbl proto-oncogene)
- CDKN2A (cyclin dependent kinase inhibitor 2A)
- CHGA (chromogranin A)
- EPO (erythropoietin)
- EPOR (erythropoietin receptor)
- ESR2 (estrogen receptor 2)
- FLT1 (fms related receptor tyrosine kinase 1)
- GAB1 (GRB2 associated binding protein 1)
- HES1 (hes family bHLH transcription factor 1)
- HRAS (HRas proto-oncogene, GTPase)
- KDR (kinase insert domain receptor)
- KRAS (KRas proto-oncogene, GTPase)
- MEN1 (menin 1)
- MIR182 (microRNA 182)
- NOTCH1 (notch receptor 1)
- NRAS (NRAS proto-oncogene, GTPase)
- OSMR (oncostatin M receptor)
- PDLIM7 (PDZ and LIM domain 7)
- PIK3R1 (phosphoinositide-3-kinase regulatory subunit 1)
- PTPN11 (protein tyrosine phosphatase non-receptor type 11)
- PTPRJ (protein tyrosine phosphatase receptor type J)
- RET (ret proto-oncogene)
- SDHB (succinate dehydrogenase complex iron sulfur subunit B)
- SDHC (succinate dehydrogenase complex subunit C)
- SDHD (succinate dehydrogenase complex subunit D)
- SHC3 (SHC adaptor protein 3)
- SIN3A (SIN3 transcription regulator family member A)
- SLC18A1 (solute carrier family 18 member A1)
- SLC18A2 (solute carrier family 18 member A2)
- SLC6A2 (solute carrier family 6 member 2)
- TPO (thyroid peroxidase)
- VEGFA (vascular endothelial growth factor A)
- VHL (von Hippel-Lindau tumor suppressor)
- VTRNA2-1 (vault RNA 2-1)
